Gene list: TRIM63
Species: Homo sapiens
Database: Harmonizome dataset Pathway Commons Protein-Protein Interactions
Description: tripartite motif containing 63, E3 ubiquitin protein ligase. This gene encodes a member of the RING zinc finger protein family found in striated muscle and iris. The product of this gene is an E3 ubiquitin ligase that localizes to the Z-line and M-line lattices of myofibrils. This protein plays an important role in the atrophy of skeletal and cardiac muscle and is required for the degradation of myosin heavy chain proteins, myosin light chain, myosin binding protein, and for muscle-type creatine kinase. [provided by RefSeq, Feb 2012] (NCBI Entrez Gene Database, 84676)
Link: http://www.ncbi.nlm.nih.gov/gene/84676
Set type: interacting protein
Association: protein-protein associations from low-throughput or high-throughput protein-protein interaction data
Measurement: association by data aggregation

Genes (88):
TRIM55, UCHL5, APP, USP8, TNNI3, USP15, JOSD1, MYL2, TTN, PKM, PYGM, STAM, ENO3, USP33, NDUFA1, SQSTM1, ACTC1, LMCD1, ATP5F1B, SRF, UCHL1, TNNC1, ATXN3, SENP3, TNNI2,
SENP2, PDHB, NEB, MRPL41, PSMD4, FHL2, BAP1, FLNC, TRIM54, YOD1, AK1, NOMO1, ATXN3L, NEBL, SNAPIN, UBE2D2, PDK4, TNNT1, AKR7A2, DES, NRAP, USP7, SGCB, EEF1G, USP5,
UBE2J1, MRPL19, ESPL1, TNNI1, MYBPC3, GFM1, HIBADH, OTUB2, ALDOA, UBE2D3, TCAP, MYBPC2, LAMA2, TNNT3, ACTA1, CCAR1, SUMO2, UXT, UBE2D1, USP4, MRPL2, UQCRC1, UBE2U, USP21, UBC,
USP13, USP2, USP28, MYOT, EIF3E, DCAF6, ECHS1, UBE2I, MYOZ1, OTUB1, GMEB1, UCHL3, CKM
